Organism: Homo sapiens
Source: ChEA3 tissue library, breast
Content: genes co-expressed with the factor in samples of this tissue

Co-expressed genes (300):
ANKRD49, PRPF39, USP48, GKAP1, ZNF700, RBM39, NEK1, RPL21P44, RP11-739N20.3, RP11-244K5.7, MSANTD2, CFAP36, SNW1, CYP2R1, ZNF41, MTIF3, MRPS31, MTERF2, RHOQP1, ANAPC4, SRP19, POLR3GL, SLU7, RP1-164L12.1, TTC1,
ODR4, UPF2, GGNBP2, RAD17, AIMP1, CWC15, ZSCAN26, RABEP1, TRIT1, NSMCE4A, CTA-246H3.11, TTC14, NKAPD1, WBP4, ZNF84, HMGB1P3, ZNF197, SREK1, TRAV13-1, PIN4, PPP1R3E, METTL23, CLK1, C19orf18, TTF1,
RAB11FIP2, RBM25, GPBP1, RP11-631M6.2, ZNF502, POLI, MACO1, KRT10-AS1, RPS20P21, FAM133DP, PRMT9, ZNF337, ZDHHC17, SS18L2, RP11-365O16.5, CFAP44, DPPA2P4, PTCD3, METAP2, ZNF420, ZMAT1, FRG1BP, MSH5-SAPCD1, SYF2, CIRSR,
PPWD1, HMGB1P21, CWF19L2, ERMARD, DMTF1, ARL13B, RP11-452D12.1, MSH3, SLC7A6OS, YEATS4, RP11-697E2.6, PUS3, DDX46, XPA, C1orf52, CFAP96, DBNDD2, PWWP2A, CTC-554D6.1, CCDC191, RTRAF, EXOSC9, FIP1L1, ZNF833P, CTC-563A5.4,
ANKRD20A4P, FRG1, ZNF251, CTD-2522E6.4, TENT2, RPL37A, MAN1A2, ANP32BP2, NUDCD2, CCDC66, AC133965.1, RP11-467I20.3, DSN1, NUP43, RSRC2, RP11-290O12.1, RP11-8L18.2, RPL29P7, OBP2A, NUDT12, WDR19, RPS11P7, IFT74, ANKRD20A1, TIA1,
C2CD5, FAM111A, RP11-134F2.8, TSC1, ING2, RP11-454L9.2, TCEAL1, TTC13, SNRNP27, HDAC8, ETFDH, UBXN4, MTF2, ARL14EP, MCMDC2, RP11-560B16.5, RAP1GDS1, NOL8, ANKRD37, ANKRA2, TMEM161B, ZRSR2P1, CNNM2, EME1, RP1-272E8.1,
AP3M2, ZSCAN9, CCDC43, MT-ND3, PWP1, XAGE1B, VIPAS39, BEX5, PNN, DORIP1, CTB-47B8.1, IL1RAPL1, RP11-18B3.2, UPF3B, TOPORS, ASB14, SUPT7L, LYAR, ZNF138, CCNH, INTS12, SPOP, RP4-814D15.2, VIRMA, CTD-2410N18.1,
PPP1R21, CNOT2, RNF2, RP11-15J10.9, MPHOSPH10, CRNKL1, RP11-1060J15.5, RP11-452N17.1, C5orf15, PHACTR1, PCGF3, SART3, ORMDL1, ATP8A2P1, SMAP1, LRRIQ3, CCDC25, CCP110, CAP2, DNAJC19P7, ZNF654, ZNF184, TRIM13, GNRH1, ZSWIM6,
RPL34, CHTOP, TCERG1, MSL2, GTF2B, FAM13B, RP11-673C5.1, LRRC69, LARP7, MOSMO, VCPKMT, ZNF227, PPP1R12A, THOC1, RP11-345K20.2, ZNF32, ZNF449, ZNF24, NMRAL1, RSAD1, FAM76B, CADM1, GIN1, AP000866.1, FXR1,
CTD-3199J23.6, PCMTD2, RTF1, SDAD1P1, GPR137B, FICD, MOCS2, RALGAPB, HSP90AB6P, LUC7L3, MORF4L2, CHD1, SMARCE1, NSUN6, DALRD3, ME3, RPS15AP10, CEP95, HNRNPDL, CAMLG, METTL3, AGR3, RNF20, ZNF671, GOLGA6L10,
GPATCH1, PAXBP1, RP11-484L7.1, RPL31, TCEAL9, RPL36AL, STAU2, ZNF30, MESD, YWHABP2, ZNF140, KRTAP5-4, RP11-493G17.4, ZNF443, RP3-511B24.5, NAP1L1, OVGP1, AKAP10, LMLN, MBD4, GPR132, TAF7, SNRPB2, AHSA2P, ZNF160,
PMCH, ZNF354C, USP40, TRMT1L, LRIF1, KLRC4-KLRK1, OGA, SUPT20H, ZNF569, BMP4, NEMF, PLGLB1, NEUROD1, ITM2A, PHF11, MTND1P5, INTS13, PALS2, GTF2IP1, HYI, PPP3CB, UQCRB, SLC25A36, MBIP, MYOZ1

Transcription factor: ZNF182 (zinc finger protein 182)
